Organism: Homo sapiens
Source: Harmonizome dataset TISSUES Text-mining Tissue Protein Expression Evidence Scores
Set type: tissue
Association: protein-tissue associations from automated text-mining of biomedical literature
Measurement: association by text-mining

Genes (562):
IL7, CD19, NAMPT, TCF3, PBX1, ETV6, PREB, PAX5, ABL1, CD79B, IKZF1, BTK, PAX2, EBF1, BLNK, BCR, RAG1, RUNX1, RAG2, CD34, CRLF2, CD22, DNTT, CD5, P2RY8,
VPREB1, CHL1, CD79A, MYC, IL7R, CD24, ITGA5, ITGA4, FLT3, PTPRC, LYN, CD40, IRF4, IGLV7-43, PBX2, CD9, IGLL1, CD38, VPREB3, BACH2, CD33, CD72, CXCL12, TP53, SYK,
SPIB, SIGLEC10, IGLC7, UTP3, EVPL, CBL, ATP9A, IL3, KITLG, CD37, PBX3, JAK3, TOM1, CD7, IGHV3-9, ASRGL1, PKNOX1, TNFSF13B, SRC, POU2F2, SLC3A2, LTK, SPIDR, NOL4L, CD4,
BCL2L1, THY1, CDKN2A, ZNF521, PIM2, TCL1A, PBXIP1, KLHL6, CD40LG, PLCG2, AKAP17A, BCL2, MEIS1, FNIP1, REL, DDX51, IL1A, IL4, NFKBIA, VCAM1, EMC10, JAK2, AHI1, LEF1, TBL1XR1,
BCL6, TARP, MAP6D1, FUT4, MME, BAX, HRAS, LAPTM5, ECM2, PFDN1, INSR, AKT1, POU2AF1, NFKBIB, AUTS2, CXCL13, KMT2A, FN1, IKZF3, SPI1, SDC1, MYL10, ABHD2, CD44, PCDHGA12,
PNMA6A, IGHV5-51, JAK1, CCND3, PRKDC, CXCR4, TSLP, STAT5A, CSF2, AICDA, CASP3, ZBTB1, LIG4, HIPK1, CLPS, IL2, BLID, PMPCB, CCND2, MDM2, PITPNC1, SLC22A16, CASP9, ID4, WNT16,
ABL2, ARID5B, CD27, TGFB1, TFPT, MYB, TRAC, BCL2L11, ANXA5, ID1, POU2F1, AFF1, SELL, CR2, CREBL2, RPL38, SLC6A7, AHR, LCK, ATP11C, CD86, TNF, CSF3R, RPS11, SOX4,
CD80, ETS1, BCL2L14, ICAM1, BLK, SH2D1A, HSPA5, IGHD3-10, IGHG1, CEBPE, LCP2, PNO1, SPN, MLLT1, IGHV4-39, FIZ1, CASP8, RELB, TFRC, CTCF, IGHA1, ENPEP, OSGEP, CXCL9, RETREG1,
TEX11, PTPN11, ETV7, IL6, JCHAIN, ATRIP, IGHV1-2, LPO, IGH, ATM, HOXC4, AP1M2, CD53, JUN, HLA-DPB1, HOXD9, SNRPE, FCRLB, AP2M1, ELL, VAV1, STAT5B, MRO, CCL19, PLCG1,
MTOR, EVI5, FYN, CCR3, ATMIN, FCRL1, CEBPG, H3-7, CSF1R, HDAC9, VIL1, H3-3A, H3-3B, BATF, IGKC, CDKN1A, ITGA6, PBX4, CCND1, IGHV4-34, INS, FPGS, IKBKB, HOXA9, CDKN1B,
HLA-DOA, IPO4, HOXD4, NR3C1, CD93, FUT8, MNX1, CXCR5, DCLRE1C, ROR1, BMF, PKNOX2, STAT1, CD58, CADM1, TNFRSF13C, IL1B, SATB1, STAT3, CD69, TNK1, MSH2, RPL23A, RGS16, HOXB8,
SECTM1, ZHX2, TCL1B, ITGAL, GAB2, RB1, TMPO, HOXB7, CCNC, GRB2, CD164, SPTA1, TCF12, TNFSF10, ATP10A, FOXO1, CD82, PTPRCAP, FER, FCGR2B, KLRC3, PTPN3, NAPRT, EPOR, FOXP1,
DCAF1, SSR1, NELFB, ACP3, C11orf40, CTNNBL1, NOTCH2, LPAL2, IGHG2, RAB5C, TYK2, DCT, HOXA6, NOTCH1, CLIC2, LY86, SBF1, FOXO4, PIK3R1, CABLES1, GPC2, CFLAR, CRKL, CD83, SSBP2,
SPIC, RFXANK, CARS1, FCRLA, PDGFRB, BCL2A1, PLEK, ICAM2, DAZAP1, SRI, IRAG1, CDKN2C, IGHV3-30, IFNLR1, SMAD1, IL4R, SELPLG, ZMYM2, NUCKS1, CTCFL, IGF1, WLS, DACH2, LSP1, PARP1,
GPR162, TCF4, JUND, MUS81, MARS1, BCL11A, EFNA5, CDKN2D, NPTN, ULBP2, IL9, H2AX, MXD1, IL2RG, IFNA1, HOXC5, NFIL3, CCL4L2, CLTA, EHMT2, CD81, RPP21, NCS1, CCL4L1, HCK,
DNAJB9, ARHGAP21, CD99, APBA1, CES1, PDXK, PACSIN2, CCNF, MRPL12, PDGFRA, PTPRD, EED, CAPG, MST1R, MATK, SH2B3, HLA-B, PRKCB, CXCR3, CDK4, TOP2B, CR1, EPRS1, ITGAM, FOS,
AKAP8, SEBOX, GATA2, IRF2, MLLT3, IL34, TNFRSF10A, DLL1, ITGA2, BTC, EMB, CD70, CDK2, GATA3, LIG3, NOTCH2NLA, CRK, DUSP16, ALKBH1, DOK1, CXCR1, CSF2RA, BCL9, NOP56, SLAMF7,
PRDM9, NEXN, PRKN, CCRL2, XRCC6, MAD2L1P1, FCMR, CCR7, SCIN, RETN, SELE, PTPA, PHC1, NFKBIE, DGCR8, KLF13, GCNT1, OAT, CDK1, PI3, DSTN, GCAT, SLC1A7, GBP1, SLC4A3,
COL5A1, DAXX, PTPN12, HOXB5, OSM, EML4, NPM1, EIF3A, ZFP36, KIF5B, FGFR1, CUX1, IL1RN, SELENBP1, CAND2, SMPD2, FCER2, TICAM2, IL2RA, HMGB3, NDUFA5, PTPN1, MERTK, FGF5, INPP5D,
KLF3, SF1, CCL13, DHODH, HOXB4, RFC2, ISG20, RRAS, WNT10A, ALK, CCR8, ASXL1, HLA-DPA1, LIG1, CFL1, CCL16, LIFR, GADD45B, ROCK1P1, BANF1, LY9, PTPRA, ISG15, C4A, IKBKG,
BST1, EPHB4, FKBP1A, EGFR, ADGRG6, FES, CD74, ROCK1, GFI1B, HP, TYROBP, G3BP1, ENG, CST7, HPR, PRDX6, SLC1A5, SIRPA, CCR2, TLR10, CNTN2, TRAF3, TMEM11, CALCA, SPTB,
IL1R1, PSMD4, SRPRA, PTS, PXN, DDN, STAT6, EFNB2, CD47, PTPRF, TNFRSF1A, HNRNPU, SLPI, NF2, SPG7, GHR, IL5, CD48, EZH2, LGMN, XRCC4, APAF1, TMEM132D, MPL, PRMT1,
RBSN, LIM2, MAPK8, PRLR, SMPD1, DHH, TYRO3, RAD51, AREG, FOXP2, TNFRSF21, HMGB2

Gene set: pre-b-lymphocyte
